Factor: KDM5C (lysine demethylase 5C) (part 2 of 3)
Species: Homo sapiens
Database: GTRD 20.06
Method: at least one ChIP-seq meta-cluster of the factor in the promoter, -1000 to +100 bp from the transcription start site

Bound genes, continued:
CKLF-CMTM1, TSNAX-DT, FHIP1A-DT, RAB33B, ENSG00000254860, CCT6A, TMEM109-DT, NIPA1, ENSG00000256566, NOS1AP, SPINT2, AP000757.2, NMT1, ANKRD63, MSH5, UBE2E2, DYNLL1, SNORD59A, AC084864.1, TEDC2, GPC2, PRPH, VSIG10L, TSC2, BSN-DT,
ZSCAN10, TRMT2A, LRATD2, BRD10, ENSG00000242162, TSLIG3B, GCDH, AD000671.3, SIRT2, EIF3K, ENSG00000273184, MYO1F, FZD6, CASKIN2, GALK2, ZHX1, MXD4, PLPP3, UBAC1, ENSG00000271888, RTL8B, DDX55, AL137009.1, AC016257.1, CNGB1,
GLMP, LPXN, CHST12, SNRNP200, ENSG00000230061, ARFRP1, ENSG00000272869, SH3BGR, PCMTD2, MEAK7, ATF4, PIP5K1A, KNL1, NRG4, CLK3, BRSK1, STK26, BMP8B, ENSG00000269403, C1QTNF1, AC007881.3, VWA8, ENSG00000176933, LINC02280, VAMP3,
OTULIN, TMED1, LPCAT1, ENSG00000228928, FMR1, CDR2, EIF3L, MAGI1, DNAJC28, SETD6, SNRNP70, ENSG00000255606, CARS1, ENSG00000145979, MAP3K19, ZNF606, PPM1G, TET1, ZNF787, TULP3, CADPS2, MTMR12, TEDC2-AS1, ENSG00000272741, RASGRP3,
MRPS10, C9orf43, POGK, HIBCH, TXNRD2, PSEN2, ENSG00000154874, MED1, HEY2, ENSG00000228175, HOXC9, HADH, WDR18, UBE2E2-DT, ENSG00000225918, NEURL2, DIXDC1, GDF9, CD46, UNK, TFRC, AFF4, CS, SNORD12C, TIMM21,
TBC1D5, ACD, LIG4, INO80B-WBP1, GMDS-DT, FAM3C, ATP8A1, TDRG1, TMEM117, ENSG00000212978, KARS1, ENSG00000275630, SMYD3, SLC39A1, RAD52, FERRY3, MIR4727, ACSF3, TMCC1-DT, APPL2, DOCK8, SLC35E1, UBIAD1, RNF2, SLC26A2,
MROH1, MLLT6, ENSG00000277072, VHL, ENSG00000163156, ZNF785, ZNF876P, FSIP1, SDHA, SLCO5A1, LENG8, ADSS1, AC093503.1, ZFP91, CATSPERD, ZNF628, RAD9B, EIF3A, ZFAND2B, AC023509.3, ENSG00000246982, THUMPD3, ENSG00000283108, PRDM15, GSTP1,
RNASEH2A, CD22, CHML, TEDC1, NHEJ1, PGAP2, CAPN7, TUBA8, IGF2BP3, VAPB, ABCB6, WDR5, PPP1CB, WDR41, HID1, ENSG00000262587, NOSIP, ENSG00000232104, ROPN1L, GNB2, HYAL3, SERPINA5, MED10, MCMBP, ZSCAN2,
BRPF1, PER2, TRIM8, PPM1L, PDXK, EPB41, CCDC83, IER5, AC022916.1, CSE1L, FAM43A, NMB, ENSG00000223478, ARF4, RANGAP1, DHX40, TMEM14A, FOXO3, Metazoa_SRP, RAB35, RNU6-1, FBXW9, COMT, RAB27A, STON2,
MIR4734, AP000769.2, CCDC12, ZNF252P-AS1, DAB2, ANAPC10, LOC101928053, GPX1, EIF2AK2, METTL15, ENSG00000255292, ARNT2, TNFRSF8, FAHD1, SOD1, SUPV3L1, TRERF1, AZIN2, SGTA, CBLN1, MIF4GD, MTHFS, ORAI2, S100PBP, RPL23AP79,
ENSG00000244036, CNIH3-AS2, CLIP1, C11orf24, NDUFS3, GIHCG, LINC00240, ACACA, RN7SKP114, ADSL, CTBP1, DNA2, CNTLN, MCM9, LOC105370103, JPH1, NOP14, LOC105370947, OTUD3, SMPD2, AC245014.3, LAMTOR1, LINC01126, PCBP1, OXSR1,
SNX30, SIK3, MITD1, ENSG00000261886, OGDH, CTNNB1, RELL2, LINC01703, TMEM126A, HACD3, HSD11B1, AP2M1, TMEM59L, AC134682.1, PLSCR3, ZNF282, TP73, FLOT1, C19orf73, ZMYM6, SH2D5, COG5, EIF4B, MX1, PRCC,
ARPC1A, BAG6, PPP1R9B, TMEM123-DT, GANAB, EIF2AK1, LOC100419318, RNF220, LINC01600, GIMAP4, PPP2R5C, OGT, AHCTF1, RNVU1-4, SREBF1, GNB5, SP5, TMEM87B, FRMD5, CNOT3, ENSG00000228791, KCTD21-AS1, SNHG12, TRAPPC8, LINC01376,
UCP2, MELTF, FBXL17, ENSG00000277142, SGCE, ZNF708, ARMC7, KCNIP2-AS1, TRIP4, GTPBP3, TPM3, C9, OR9A3P, LIMD1, SERPINE1, MIR3939, PRR13, RNF126, AC069213.1, BAIAP2L2, MCEE, AC007272.1, NANOS1, FLYWCH2, SMS,
PDS5A, CNOT12, LINC02609, DNAJC12, SNX30-DT, ANKRD54, ENSG00000229766, COX20, CRISPLD1, RGL1, REEP2, KRTAP2-3, AC091212.1, IQANK1, GOLGA5, FBXO41, HERC4, MRPL4, AUH, C21orf58, ENSG00000273249, FAM193B, CPNE2, SRFBP1, DYNC1LI1,
ZNF524, AL160313.1, MLF1, AC005486.1, PON2, BAIAP2, AC103724.3, HNRNPL, LMO2, ANKRD52, PDCD6IP, RAB14, CSGALNACT2, LRP12, KIAA0040, THAP12, AL023881.1, AKAP8, LRGUK, TBC1D31, MOB3A, LOC124904642, LZTFL1, CD274, RNF7,
STAR, GLUD1, ZNF407-AS1, RBBP5, COPG2, NQO1-DT, ATP5F1E, METTL26, ENSG00000254635, LINC00886, CTBP1-DT, LMNB2, LIN52, SEC24B, MIR548AL, LCMT2, CAV2-DT, ATP5F1B, LOC124906712, MYO19, ITGB1-DT, CP, SPATA20, CAMK2G, AC063976.1,
CFAP298, AMZ2P1, HERPUD1, KCTD13, ESRRA, PRKAB1, KIF1B, SCYL1, HTT, DHCR7-DT, ARMC8, PPME1, MUS81, PIMREG, ZBTB44-DT, AC025580.3, PELATON, RBM12B-DT, TOB1, SCCPDH, USP3, SLC17A7, CHCHD7, SEC14L1, SH2D2A,
TRAF2, PPP1R3D, ZBTB35, CYTH3, CDCA7L, CDCA8, STK25, NDUFA12, CCDC14, TMEM263, FAM169BP, ENSG00000272762, PRSS36, TRNP1, URGCP, CETN3, CDC42EP3, TMEM25, CIART, SON, PPP5D1P, SCNN1B, TEX22, MRPS35, SLC7A5,
FERMT2, WNK4, ENSG00000255921, TOR1AIP1, LOC100421259, ENSG00000248587, PTN, ZFP28-DT, ROGDI, ENSG00000260352, AC132872.2, KHDRBS1, SNORA9, TRHDE, NHLRC3, RGS14, SYTL1, VEGFA, CENPT, FADS1, ZNF696, RITA1, SLC35D1, TAFA2, MAPK3,
PTER, ICAM4-AS1, PGGT1B, LOC100288416, DHDDS, PRELID2, AC026191.1, IFNGR1, ASNSD1, NELFE, C4orf36, GTF3C4, ENSG00000282870, ENSG00000253390, UBE2M, XDH, DMRT2, WNT10A, NECAB3, ENSG00000273004, DYNLT2, CPSF1, NSUN3, CARHSP1, DHX29,
TRIP11, PFDN6, PAPOLA, GRM8, UAP1, ENSG00000271002, HNRNPA0, SMAD5, DUS4L, ENSG00000257252, PAQR3, LEPROTL1, WASHC4, ENSG00000273297, ZNF671, EIF4ENIF1, PALM2, PVT1, IL5RA, TESC, EEIG1, AL023806.1, C2CD5, ISOC1, DGCR2,
DNAH14, TUSC2, C1orf53, FANCD2, AIFM2, GBA1, ACADM, YAF2, BRAF, MXD1, PRXL2A, NEK8, TIGD6, ENSG00000213904, SYT3, USP48, CRTAP, SSB, EIF2B3, PLTP, PACRGL, RN7SL2, MTRFR, TMEM143, VSNL1,
NOTCH1, SQSTM1, AEBP2, MANCR, FAM47E, AC128687.2, OLFML2B, NRXN2, CCDC18, POLR2I, PARP12, AL139288.1, PEX10, SNORD48, GRIA4, SNRNP25, PRXL2B, ENSG00000232065, FCHSD2, COA7, SPO11, DGAT1, RBBP4, PDLIM1, RBM41,
RALGAPA2, GDF5, GASK1B-AS1, GMNN, C11orf71, CLUH, ATRNL1, RMDN3, HMGN1, ARL2, ENSG00000256851, LIN54, MBOAT7, RC3H1-DT, ARL2BP, EHD4, FBXO43, TAF13, CLK1, ENSG00000226864, SGO1, OPN3, UBE2Q2, HARS2, EXOG,
MRFAP1, CCT2, ENSG00000270316, CHILL1, ISL2, KLC2, NANS, KCNG1, LDHB, ALDH1A2, PSME4, PPFIBP1, GALNTL6, AC080013.5, ZWILCH, LNP1, ASTN2, LOC105370532, LINC02846, ENSG00000255121, IL7R, GPX4, CCDC191, RUVBL2, DOP1A,
VPS37C, CNTD1, CES2, RPS13, SIRT1, ANXA2R, LINC02981, ENSG00000216775, ANO10, LPCAT4, ENSG00000258285, JUND, PRPS2, MIP, ENSG00000274760, AL354919.2, OSBPL10, TAS1R1, FLRT3, TMEM268, MAPT, LINC00471, GOLGA8B, ENSG00000166848, MUC1,
ELOVL3, CYBRD1, UBTD1, COQ5, ZFP30, BARD1, MAVS, USPL1, AC008734.2, ATP6V1G1, PPP2R5A, LIN9, DPH6-DT, ZNF655, PAK1, ZNF638, RNF139-DT, ALX4, P2RX4, SFMBT2, COX15, NDUFA13, KCTD11, AC005696.1, TOR1B,
VPS45, KLF16, RBM26, ZNF215, PPP2CA, ASB13, CEP131, PROKR1, DNAJB9, ENSG00000236519, TUSC1, DNAH7, HOXB3, ZNF77, TMPO-AS1, KLHDC2, CPTP, SDF2L1, ENSG00000144785, YAE1-DT, SLC19A2, PRKAR1B, MCL1, ATP2A1, MYO1C,
ATP9B, CCN1, LRP3, RP9P, ARF1, KLRG2, ARMC5, SBNO1, CSGALNACT2-DT, UBE2J1, ENSG00000246560, HSF2BP, CTSD, CNNM2, FOXL1, ENSG00000261459, ZNF425, ITPR2, ENSG00000255254, PUM1, ZNF891, ENSG00000255508, SLC45A3, CHCHD6, HOXD9,
PRR36, ZFPM2, SLC7A6OS, ENTR1, TXNDC11, MMD, CCDC93, AL583722.2, SETD4, NR0B1, ZBTB8A, LOC124904048, NOP16, NAB2, SNORD54, QTMAN, FAM47E-STBD1, VWA8-AS1, ENSG00000272459, MSTO1, PTGER4, BTD, SCAPER, ABLIM2, NCAPH,
ENSG00000260537, EXOC8, LOC101927259, FMO5, AC096631.1, CCDC134, SELENOI, GTF2F1, CATSPERG, SMG7, ATP6V0E2-AS1, ACADVL, RPL30, IFT56, SSR4P1, AC009086.2, CHCHD4, SYCP2L, ENSG00000260219, FOXJ3, SEMA4C, HCG20, TRPM7, PCBP3, ZNF213-AS1,
POGZ, E2F7, ADD3, B9D1, TDP2, ENSG00000156273, TRIM68, AF111167.1, KCNC3, ENSG00000260992, BCL9L, EEF1D, TAF8, ANO8, AL139384.2, CREB3L2, ZDHHC2, MEIOB, ENSG00000176912, FAM90A1, HSD17B6, ATP6V1C1, AL157400.5, LRRC78P, SSNA1,
TSPAN19, SLC38A1, DHPS, FGF14-AS2, PHF13, NFIB, NTRK1, SMARCAD1, ZNF549, GARS1, POLI, GALNT10, TMEM248, SECISBP2L, B4GALNT1, ENSG00000260774, ENSG00000245552, JAGN1, HSPA9, ENSG00000263212, LTBR, COTL1, LSM4, FHL2, HTR3A,
SPOCD1, ZNF771, ZCCHC18, TSACC, SPEN, MAP1LC3B, SLC25A33, ZNF292, NAPRT, RCL1, EBNA1BP2, ZNF30, ZNF397, SLC9B2, ENSG00000198948, RPGRIP1L, EDC4, HSPA8, GLO1, TSPAN3, CALHM6, E2F6, FBXO21, C2orf68, SUCLG1,
UNC119B, ERCC8, KIAA0232, TRPC3, RMP64, LOC729998, INKA2-AS1, PEX14, ATF1, LINC01433, CITED2, RPS2P11, TMEM11, ENSG00000200084, LIPC-AS1, ACLY, MATN1-AS1, ENSG00000230385, SLC38A4-AS1, ENSG00000261147, MIR3678, ITFG2-AS1, FBXO4, TBC1D15, ANGEL2,
CD9, GRK5, ZNF426-DT, ENSG00000271727, SNX24, FRG1, MAFTRR, POLR2F-AS1, SMKR1, SEC24D, ZNF217, SLC67A1, SMG7-AS1, ENSG00000272269, SEC61G, SAMD13, AC073314.1, PPFIA3, TRIM23, CFAP73, TRIM26, ERCC6, TTC14-DT, POLRMT, BANF1,
PCBP2, RDH10-AS1, CUL1, LOC105370921, COMMD6, PEG10, CLK2, DAZAP1, POLA2, HSPB1, ENSG00000230695, FUT1, PATL1, FRMD3, ENSG00000196605, ASF1B, ZMYND12, C16orf95-DT, DPH7, LOC124903523, RAB4A-AS1, MIR7515, CKB, TSNAX, IL6R,
VPS9D1, PRICKLE4, HSPG2, FSD1L, GPN2, KCTD14, AL592166.1, TAGLN2, ENSG00000281311, GTPBP8, VAMP1, TMEM74B, NRF1, ENSG00000245468, PANK1, SMG1, LOC124901619, ZNF274, TASOR2, ZDHHC12, ZMYM5, ATG16L2, CDK5RAP2, AC069148.1, KCTD5,
CNOT9, ENSG00000279742, TMEM139, KLF4, AC011005.4, PSTK, ZBTB48, IPO13, HSF4, ENSG00000226025, NSD1, TCF15, GRK6, ATP5ME, ENSG00000268889, ANAPC15, NDUFB9, DAW1, ENSG00000255136, OLA1, AP001437.1, CARD11, PTK7, SASH1, LINC02901,
ENSG00000224505, LRP1, NCAM2, ENSG00000250508, ENSG00000183514, ERC1, CAPN11, ARHGEF10, ST6GALNAC1, DCUN1D2, AP3M2, ZNF700, CTCFL, HIGD2A, DNAJB12, ZCWPW2, GOLGA1, SLAIN1, HOMER2, LINC02766, TADA2B, BUD13-DT, ICAM3, RTEL1, CRYBG2,
ENSG00000223841, SURF4, PSMC3, LINC03015, ENSG00000254678, SEC24C, DDAH2, AC233992.3, SRD5A1, CBLL1, GRHPR, AC104123.1, MBTPS1, PRIM1, GMEB2, ENSG00000255517, ZC3H6, EMP2, EZR, CAPN10-DT, AXDND1, ARHGEF17, NINJ2, EN2-DT, SEC24A,
DGCR8, ENSG00000264920, LARP1, DTNBP1, CCDC106, EFCAB6-DT, AC051649.1, ENSG00000267395, RHPN1, MAPKBP1, SIVA1, MFF-DT, IZUMO4, SEC22C, SRGAP1, PLEKHM3, KANK3, PAX6, AL592494.2, XKR9, GPHN, TMEM183A, ACAD11, IARS1, AL162412.1,
G3BP1, AC068580.1, ZNF644, GINS2, VAMP4, TARBP2, GPI, SYS1-DBNDD2, RHOF, AC005786.2, ELP3, BUB3, RBM33-DT, ZNF280C, ENTPD4, BRPF3, ELL3, NME1, DLX2, CUTA, ZNF8-DT, SMAD2, ENSG00000245281, GPBP1, POLH,
LINC01359, ADORA1, ENSG00000260281, CTSF, SCLY, RAB3D, B4GALT3, ENSG00000228860, LUC7L, ZNF621, XYLT2, PTP4A3, PACS1, GTF2B, TRIM4, C11orf68, LOC105372295, OTUD1, MPHOSPH10, ENSG00000274823, YIF1B, ISM2, BATF3, POFUT3, RBM6,
WASHC2C, MORC2, CCDC117, AP005137.2, C17orf100, BIRC5, LEKR1, SNORA71A, ENSG00000168852, ZKSCAN2, ALG5, DCAF7, COLEC11, PFN2, AL033528.2, ENSG00000280890, AL353803.4, ZNF232-AS1, MEMO1, AL356441.1, STMP1, MPZL1, ZNF250, TATDN2, AKAP11,
C16orf95, ARIH1, DELE1, C1orf226, MBD3L1, FMR1-AS1, ACOT13, NUMBL, NDUFV3, ZNF253, RTL8C, SEPTIN7-DT, NUDT16-DT, AC015802.4, IFT172, ENSG00000267472, ENSG00000163602, CAMSAP1, SMG1P1, TMEM141, ENSG00000260641, DENND6A-DT, GRWD1, ECHDC2, DDX11-AS1,
SLCO5A1-AS1, ENSG00000270705, ZNF805, UQCC6, TSKU, PTHLH, OSBPL1A, QNG1, ZNF460-AS1, TNNC2, GID8, AP1S1, ENSG00000271938, NUDT19P5, CYB561, AC005618.1, OSR2, SLC35F2, ENSG00000269388, ZDHHC23, IL10RA, VWA7, TMEM123, MYD88, MAD1L1,
AHI1, TRAF3IP2, LOC107986237, ENSG00000255145, ZFP90, LRP5, EIF3M, CFAP68, SNAP23, FA2H, CROCCP3, TSEN34, SH3BP5L, EMD, CERS6, CEP295, PGAP1, TOMM20L, TMEM243, LONRF3, SRSF9, DNAJA1, SETMAR, ZNF641, FBXW8,
SCML2, TSN, SEPSECS, ENSG00000254027, FGD6, HERPUD2-AS1, CDC20, CHTF18, CAP1P2, FMN1, KMT2A, BCL2L1, AC138466.1, ABLIM1, WNK1, SERINC5, SRI, LIN7B, CCRL2, AL034548.1, ENSG00000259560, MRPL36, CSE1L-DT, ACAP3, CTSC,
AC016751.2, UPF1, ENSG00000261067, PRKAG2, ERCC1, SDAD1P1, EME2, ENSG00000250634, LINC01003, AC012358.3, LTBP1, DMRTA1, DLX2-DT, RAET1K, TMEM87A, WDR81, ENSG00000267477, RPS6KC1, ETS2, CMTM4, ZSCAN5A-AS1, CMTM3, CD63, KCTD9, MTPAP,
CHAD, TBC1D4, HOXA4, DCK, PHIP, EFHC1, SNHG32, FASTKD5, TYK2, WDR26, VMA12, ENSG00000251445, MT1X, AC005759.1, EFCAB7, CCDC82, UBXN10, ARPC1B, PTGES2, FNIP2, GVQW3, PCLAF, FHIP1A, AC025766.1, CDC42SE1,
MAP4K4, HCG18, PSMD13, KLF1, ARHGEF7, CUL4A, LARP1B, CLTC, GOLT1B, PPP1R12C, CREBZF, COX6C, MAP7, APAF1, KHK, CFAP20DC, DGUOK, AXIN2, RC3H1, ECHDC1, HLA-DMA, TAF6L, PRDM11, EP300-AS1, TEPSIN,
C5orf24, ATG10, NUP93, EFEMP2, CPNE7, MED31, AL139424.1, NDUFB2, ALG8, AKT1, MIR3681HG, RFX3, TMEM244, PDHB, GBA1LP, LEMD1, IRX5, ATF3, RNU11, TBC1D23, TMEM205, APBB2, MIR9-1HG, MLKL, TTLL13,
GDF15, CDK5RAP3, ALG13, CDIP1, LINC00881, FOXD3, LIPA, SLC4A2, SRP72, LINC01968, RANBP3, TNFAIP8, FAM86KP, SHARPIN, NUB1, ARSG, ISCA1, LINC01116, RPL28, CMTM7, WT1, DAPK1, URB2, FOXK1, SCARNA12,
SENP3, SYK, FAM117B, TEAD3, SP100, COX5B, POLG2, MACROD1, CABLES1, ITGA7, ZNF420, ZBED5-AS1, DPH5, ZNF579, DENR, TICRR, CYP2R1, SCARNA16, DUSP3, ZNF687, TRDMT1, CLCC1, TEX2, CREB3L4, HERC1,
NUTM1, SH3TC1, CNPY2, AL022313.2, GNB1, ZNF518A, LINC-PINT, RPL37, RUNX1T1, CAV2, VDAC2, MUTYH, KATNAL1, SIGIRR, ENSG00000224063, SAAL1, RFX2, ZNF800, ZNF214, OTX1, ENSG00000254973, GRN, SNORA74B, CIC, BMP2K,
ABRACL, VCF2, ZFHX3-AS1, CFAP119, AP000936.1, ATP5F1A, CD44-DT, MTA3, ENSG00000249740, FBXL20, EDIL3, NHSL3, ZNF287, HSPA12A, EPM2A, SLC9A2, TGFBR1, PLK3, RN7SL181P, PSMC1P3, SYT5, ARHGEF11, ZNF653, NUDT17, PPP1R2,
AC064836.3, MIR4638, REPS1, TRIM32, ZMAT1, HYKK, FIGNL1, SPESP1, PFKFB4, LONP1, ABHD6, TRAP1, ENSG00000272104, AC012313.9, PYCR3, MIR4525, HIGD1A, HOMER1, AL133481.3, LRRC14, REV3L, PKD1, ZNF575, ENSG00000269514, TMCC2,
NR4A1, N4BP2L2, IGSF8, SPTBN2, ONECUT1, CDC42BPB, ARHGEF2, WEE1, ZNF473, PRKAB1-AS1, TBC1D2, AC090912.1, MIR33A, PTPRS, KYAT3, MGAT5B, ANTKMT, AL359258.2, FZD2, ZFAND6, ARPC5, DPYSL3, IL6ST, AFF1, FTX,
ZNF7, PAQR8, C1orf74, DBP, CLIC4, TSGA10, OBI1, BCRP8, FLVCR1, CRIPT, ENSG00000246889, IDH2, SCMH1-DT, NIN, AP002433.1, RSBN1, RGMB-AS1, TARS2, FAM174B, AC074044.1, AC090527.3, TLE3, CEP250, MOGS, FOXL2NB,
PCMTD1, PHB2, SULT6B1, FOXA3, CCDC77, THAP7-AS1, ENSG00000238290, TMEM131L, MADD, TMEM263-DT, RNU5E-6P, CFAP97, AL356652.1, DNM1, FAM216A, GPR176-DT, HIBADH, SS18L2, ZMYM3, MRPS27, ENSG00000260905, ICE2, CCDC126, KANTR, HECW1,
LAP3, AC073263.2, ENSG00000213999, ZNF799, DNAAF6, PPP1R37, SCARB1, RPL27, ENSG00000275784, ZNF527, AUP1, EPS8, VKORC1, BCL7B, PPP4C, RPL10, ENSG00000258957, KLC4, RAD21L1, MARCHF6, MRPL27, ZNF593, PAIP1, ENSG00000227036, HMGN3,
GFER, ZFYVE26, MAG, DPY19L2P4, WDR89, COMMD3, PCYOX1, MIR378D2HG, LOC124904890, EMC1, RIMOC1, ENSG00000231770, ORC4, NACC1, SH2D6, FOXRED2, FNBP1, SLC25A12, ZBED5, CHCHD1, PRDX2, FZR1, CPAP, FAM222B, CPSF4,
SMG5, PIK3CD-AS2, RPS4XP16, SLC25A14, C10orf88, AC023790.2, HS1BP3, AC006449.2, NAF1, CDC73, E2F3, MAN1C1, PIKFYVE, PPP1R27, EBF2, NIPBL, NAPA, RPS6KA5, SMIM15, NQO1, C18orf32, LIN37, WDR74, TUBB4B, LINC02709,
PIGH, ENSG00000236333, NFIX, ZNF782, PEDS1, AC092130.1, MSRB1, MRGBP, GPN3, TUBB2A, COX6B1, TLCD3A, LINC02026, COL6A1, GUSBP11, LOC124902629, MAZ, ENSG00000228350, RFESD, WEE2-AS1, LOC105372988, FAAP100, PSMC3IP, ENSG00000272438, RHOA,
NR1D1, LINC02150, C12orf57, C3orf52, CDC20-DT, MADCAM1, ENSG00000263096, STAU2, TM9SF1, IL4I1, PRECSIT, KDM8, NDUFAF5, ENSG00000248092, TTC6, SLC31A1, SMPD4, CCDC171, UVSSA, ZNF709, SOHLH2, KIF14, PNPT1, FST, AP001432.1,
FCHO1, EPS15-AS1, MIR7155, WAPL, FBXO22, CTTN, ENSG00000254842, BNIP3L, UBE2D3, ENSG00000257477, KDM5B, ULK3, IFT81, ENSG00000249345, CALD1, CLTCL1, CPNE1, SRPK1, HINFP, AHCYL2, STK10, GALNT6, MICB, CCDC88C, SH3BGRL3,
ZNF232, TATDN1, PAIP2B, PAAF1, STARD7, ADISSP, PLK1, AGGF1, ATP6V0A1, KLHL36, CNOT6, ST3GAL4, PRKAR2A-AS1, NOL4L, MDN1, C1orf174, STX2, MANEAL, ENSG00000255507, LINC02356, DLEU2, TECR, RNU6-92P, FIP1L1, ENSG00000231808,
ESR2, SNX8, LOC124905119, GSTM3, GUCD1, FAF1, AKTIP, CDC42EP4, CCNB2, PECAM1, AP4M1, PYCR1, PKIG, FBXO38, UTP11, ENSG00000225446, ENSG00000259132, ENSG00000271918, ZFP28, RLIG1, CCNE2, JMJD1C, IKBKG, ENSG00000256966, CRK,
KCNAB2, DTYMK, NALT1, LSS, CCS, HECTD2, ENSG00000250049, RHBDD3, ENSG00000259354, SRA1, AC013472.3, DDX3X, BLOC1S3, SLC30A2, AL139246.5, ENSG00000223734, ENSG00000272410, CASC3, FOXD3-AS1, ENSG00000247735, SHC4, LAMTOR5, AC137630.3, CD6, PPP4R2,
SRC, ARHGEF10L, B4GALT1-AS1, TMEM128, LZTR1, KIF2A, MDM4, TRIM35, USE1, LEF1-AS1, ZNF14, GNL3, CSRP1-AS1, GNB4, UBXN4, RAB29, CELF6, ENSG00000229068, LOC124900306, ENSG00000234556, CCNYL2, IGHMBP2, CNIH3, ZNF581, RHOC,
HS1BP3-IT1, RACK1, RAP2A, HNRNPUL2, PHLDB3, ZFR, MRPS2, COX10, RPN1, LINC02593, DUX4L18, YARS2, FDXR, FAM151B-DT, PAFAH1B2, HSD52, GSAP, GLUL, PNPLA3, TCAF1, AC093249.2, C20orf204, ENSG00000258082, FNTA, LTBP4,
ILKAP, BRK1, TLCD4-RWDD3, AC013565.3, CLSPN, ZNF213, RETREG3, ACOT7, BNIP3, SLF2, ATXN10, ENSG00000245526, SMIM14-DT, EXOSC2, ENSG00000268230, STX11, UBP1, TXLNA, ENSG00000230955, KIF5B, ACVRL1, MIS18BP1, KDM3A, CCDC57, MRPL58,
SBNO2, PCMT1, APRT, AQP11, ENSG00000273269, CBX7, STIP1, MAD2L1BP, RMDN1, RNF103, LOC101928087, CTPS1, NAA50P2, TBC1D20, FUT8, CKAP5, ATAD3A, HEMK2, SDC2, PRXL2C, ENSG00000255339, ZNF101, ENSG00000196826, TOP3A, COMMD4,
MRPS15, TLE1, AC009163.7, LYST, TCTA, SLC50A1, ENSG00000255663, LRRC8C-DT, ENSG00000272195, ENSG00000203321, TEKT3, GEMIN7, TNFRSF10A, ENSG00000266441, HIVEP1, RRP1B, PPP1CC, SPAG4, CCNL1, FCAMR, ETNK1-DT, AL158055.1, SMG6, RNU6ATAC, TRAPPC4,
SNORD26, ECE1, ENSG00000272146, BSCL2, COIL, RABGGTA, MRPL20-AS1, MRPL21, DHCR24, ADAT2, HNRNPF, FYTTD1, NFYC, PABIR1, AC087752.3, SEPTIN9, NDRG4, LAMA3, AHNAK, HGS, NAV2-AS3, PIK3R3, WDR35-DT, PAFAH2, RASIP1,
ENSG00000236153, ASPSCR1, OSER1-DT, RARA, DNAL1, ZNFX1, ANGPTL6, FBXO8, LINC02882, TALDO1, RN7SL605P, USP54, ZNF410, TTC39A, PPAN-P2RY11, TBC1D16, SRP19, SLC35B3, DDX1, CCDC47, PSMD7, FOXK2, UBE2V2, ANK1, OR5G5P,
NSUN4, BEAN1, UTP25, AC092468.1, C7orf25, CCDC24, KMT5B, CD59, ENSG00000263293, RABEP1, LRRC8C, RNF13, CD99L2, PPAT, PI4KA, APH1B, ENSG00000272921, GTF3C3, ENSG00000258924, TBR1, POLE, AL356488.2, PPARA, LINC01686, ENSG00000281641,
PLXNC1, SLC2A6, LY6E, AC098614.1, CERCAM, LMCD1, NUDC, RNF121, ENSG00000279446, AL445645.1, RRS1-DT, AL161785.3, NHLRC2, CFAP58, IL5, CHMP3, RMC1, LINC01352, DHH-AS1, CEP104, KPNA1, MIRLET7IHG, AUNIP, MEF2A, ALDH1B1,
GAB1, GTF2IP15, ZFP36L1, LINC01451, CDK10, PDCD6IPP2, KIAA1191, ENSG00000231154, SLC25A1, NEMP2-DT, CDPF1, QSER1, RBM43, INTS8, MRPS33, CAPZA1, SHISA5, VTRNA2-1, AC022537.1, XPO5, AP001267.2, STX4, ENSG00000254554, PHOSPHO2, CEP170B,
SPINDOC, ZNF804A, WDR46, APTX, SESN1, PTP4A1, RNPEP, LINC02722, MYBBP1A, R3HDM2, TMEM164, Z99943.1, CFAP45, IP6K1, PGLS, LMNTD2, PSMD5, ZNF852, KANK1, RPP38-DT, SLC39A13, MRI1, MFGE8, RNF227, IBA57-DT,
ENSG00000256825, LINC02643, USP2, JTB-DT, DHFR2, CHCHD10, BLOC1S2, LOC124905258, ENSG00000280104, LDHC, DRC9, RASSF7, MFSD1, ITPRID2, AL139286.2, NDUFS8, ETHE1, ENSG00000257303, KMT2C, TENT4B, PARP16, AC053503.5, AL360012.1, PDE3B, ENSG00000260742,
LOC102723324, SLC30A4, NEMP2, KCNK5, AL357033.3, CLDN6, ANAPC2, TRIM44, ENSG00000274259, TRIM46, CCDC169-SOHLH2, SYMPK, NKAIN1, ZBTB44, CCDC40, TSLIG3C, COMTD1, CNOT10, PPP1R35-AS1, NARF, BBS4, SIAH1, ENSG00000283321, AC079949.1, FRAT1,
CYP2E1, RBL1, PDZD2, DNAJC2, SENP6, RNU2-2, ST3GAL3, ENSG00000272523, GOPC, DIABLO, APH1A, ENSG00000259164, ZNF273, RPA2, AC091271.1, HAUS5-DT, ENSG00000279450, GOT1, TRIM45, PCYOX1L, PEAK1, P4HA3, PITPNM1, CABP1-DT, ENSG00000267432,
FNIP1, HOMER3, COPS6, ENSG00000259424, ARHGEF26-AS1, ENSG00000260924, ENSG00000188002, DYRK3, KIF21A, XPNPEP1, AC135048.3, IMPDH1, AC073508.3, NUDT22, ENSG00000252211, BIN1, PDCD5, LINC01779, ENSG00000263917, DCUN1D5, ENSG00000267188, RCC1L, FGF12, RHOBTB3, G6PC3,
PPP1R3B, ZFYVE19, KATNB1, SCN5A, BRD2, POU3F1, CSTF3-DT, PCYT1B-AS1, CISD3, EPB41L5, RNPC3, CTSH, MIS18A, SLC39A11, STX16-NPEPL1, ERMARD, ENSG00000274594, STT3B, SNX9, RAD51AP1, ENSG00000215838, SLC25A51, SLC9A8, CFAP99, MRFAP1L2,
ZRSR2, SLC3A2, TMEM138, ENSG00000277427, MAPKAPK3, SUPT16H, RNASEH1, ENSG00000273217, AP002768.1, RAD51-AS1, ENSG00000259577, ZBTB5, HSPBAP1, PALB2, CPQ, LINC03011, MACF1, TMEM131, CSPG5, ATE1, EIF4G3, SLC2A4, CENPS, HABP4, AP001619.1,
ADAT1, NPHS1, ENSG00000254929, TOMM20, AC254633.1, HBP1, DDX19B, METTL13, LINC01271, RHOG, SEPTIN11, SLC11A2, ENSG00000259827, ROCK2, SPIN2B, UEVLD, ENSG00000224157, HTATIP2, RAMAC, LOC101929609, ENSG00000260170, RANBP3-DT, USP13, HERC3, DISP2,
KRTAP2-4, NCKIPSD, RNF19A, BCAT2, OGA, ZSWIM4, AP001107.3, ZC2HC1A, ANKRD36BP2, CLDN14-AS1, EMC7, TMEM64, PSMA1, ENSG00000280717, ENSG00000272619, CORO7, PDP2, AC008738.1, NOP10, HSD17B1-AS1, GPLD1, CABP1, ICA1, PSMD3, ENSG00000260851,
ENSG00000271616, PARL, PIP4K2A, IQCH-AS1, ICAM1, GCHFR, DDB1, ZNF181, TK2, KDF1, RAD51C, GABPB2, RHCE, ENSG00000261575, C8orf44, LRRC56, SLC8A2, RUSF1-DT, PAFAH1B3, NELFA, MTFR1, RAVER1, JCAD, OSMR, GARIN5A,
PRKAA1, DOCK11, AC087239.1, CCDC91, AC021188.1, ATG14, FAM184A, ENSG00000254779, ENSG00000273654, ABHD14A, SLC24A1, MYCBP2, ARAP3, HAR1B, RASGRP2, TDRKH-AS1, ANAPC7, ARAP1, MSH5-SAPCD1, DNAAF19, SOCS2, SCAMP1, RAB40B, INPP5A, AC116021.1,
ENSG00000272931, CFL1, RPS7, LCA5L, MEAF6, TMEM238, NR2F6, S100A2, ALDH18A1, AC099681.2, ANKRD23, MIA2, LINC01229, PDK2, RPUSD1, PYCR2, OSER1, OTULINL, MIB2, STRAP, PEDS1-UBE2V1, STARD10, ENSG00000249540, SSH3, FBXO36,
CCNO, NRL, APMAP, AL392172.1, ZNF814, MCM4, ARL1, MTERF1, ENO1-AS1, FKBP4, CLCN7, ENSG00000260526, EIF4H, ZNF337-AS1, LSM14A, LINC00499, CXCL2, CEP83, ENSG00000256030, MGAT1, B3GNT5, CPT1C, GPRIN1, ADCY4, ENSG00000228801
